Organism: Homo sapiens
Source: Probes & Drugs

Targets (11):
- ADRA2A (adrenoceptor alpha 2A): biochemical pActivity 6.19
- CHRM5 (cholinergic receptor muscarinic 5): biochemical pActivity 6.51
- HTR1D (5-hydroxytryptamine receptor 1D): biochemical pActivity 8.26
- HTR3A (5-hydroxytryptamine receptor 3A): biochemical pActivity 6.58
- HTR7 (5-hydroxytryptamine receptor 7): agonist; biochemical pActivity 9.22; cellular pActivity 8.57
- HTR1B (5-hydroxytryptamine receptor 1B): biochemical pActivity 7.99
- SIGMAR1 (sigma receptor chaperone 1): biochemical pActivity 6.8
- ADRA2B (adrenoceptor alpha 2B): biochemical pActivity 6.97
- HTR5A (5-hydroxytryptamine receptor 5A): biochemical pActivity 7.06
- TMEM97 (transmembrane protein 97): biochemical pActivity 5.95
- HTR1A (5-hydroxytryptamine receptor 1A): biochemical pActivity 7.05; cellular pActivity 6.62

Compound: AS-19
